Gene list: BL6836 (NUP188)
Species: Homo sapiens
Database: Harmonizome dataset NURSA Protein Complexes
Set type: protein complex
Association: protein-protein complex associations by identification of protein in complex recovered using IP-MS
Measurement: protein complex by immuno-precipitation followed by mass spectrometry

Genes (73):
NUP93, DSP, PCBP1, H2BC10, ANKRD62, NUP98, RPL11, SEC23A, ACTG1, DNAAF4, TUBA1C, UBA52, TUBA3E, NUP62, RPS6KA6, HSP90AB1, HSPA5, LMNA, H2AC7, NUMA1, SNX13, TUBB6, ACTG2, PCMTD1, EFTUD2,
TLNRD1, SMARCC2, CRBN, GPRIN1, HSPA2, NUP214, RAN, SSRP1, NUP88, RANGAP1, UBQLN4, HSPA1L, CWF19L2, DST, CCDC157, HNRNPU, DDX39A, SCAF8, DCD, TUBB2A, RBM39, FLNA, CPLANE1, CCT3, TCOF1,
HSP90AA1, HSPA8, NUP188, RAE1, KCTD1, AKAP13, XPO1, HSD17B4, C4B, HSPB1, MACF1, HSPA6, TUBB4B, HNRNPK, TUBB, XRCC6, TJAP1, MDC1, WDR91, MEX3D, HSPA1B, ADD3, SH2D4A
